Organism: Dictyostelium discoideum
Source: Gene Ontology annotations
Aspect: biological process
Evidence codes: IBA biological aspect of ancestor; IEA electronic annotation

Genes annotated directly (1):
- nat10 (hypothetical protein): involved in, IEA; IBA

GO term: rRNA acetylation involved in maturation of SSU-rRNA
Any rRNA acetylation that is involved in maturation of SSU-rRNA.
Identifier: GO:1904812
Synonyms: rRNA acetylation involved in SSU-rRNA maturation
Parent terms: is a rRNA acetylation; part of maturation of SSU-rRNA
